GO term: interleukin-10 receptor complex
Species: Canis lupus familiaris
Database: Gene Ontology annotations
Description: A protein complex that binds interleukin-10 (IL-10) and that consists of, at a minimum, a dimeric interleukin, an alpha and a beta chain as well as optional additional kinase subunits. The alpha chain binds IL-10 with high affinity and subsequently binds the common beta receptor chain that forms part of multiple interleukin receptors.
Identifier: GO:1905571
Synonyms: IL-10 receptor complex; IL-10-receptor complex; IL10 receptor complex; interleukin-10-receptor complex
Parent terms: is a signaling receptor complex
Aspect: cellular component
Evidence codes: IEA electronic annotation

Genes annotated directly (2):
- IL10RA (interleukin 10 receptor subunit alpha): part of, IEA
- IL10RB (interleukin 10 receptor subunit beta): part of, IEA
